GO term: positive regulation of membrane permeability
Species: Gallus gallus
Database: Gene Ontology annotations
Description: Any process that activates or increases the frequency, rate or extent of the passage or uptake of molecules by a membrane.
Identifier: GO:1905710
Parent terms: is a regulation of membrane permeability
Child terms with annotated genes: positive regulation of mitochondrial membrane permeability (10); positive regulation of lysosomal membrane permeability (1)
Aspect: biological process
Evidence codes: IEA electronic annotation

Genes annotated directly (1):
- MYLK3 (myosin light chain kinase 3): involved in, IEA

Further genes annotated to more specific terms (11):
LAPTM5 BNIP3 LRRK2 SPG7 PPIF RHOT2 HIP1R VDAC2 BLOC1S2 RHOT1 ATF2
